# hereditary spastic paraplegia 63

Organism: Xenopus laevis
Source: Alliance of Genome Resources disease annotations
Evidence codes: IEA electronic annotation

A hereditary spastic paraplegia that has material basis in mutation in the AMPD2 gene on chromosome 1p13.

Associated genes (1):
- ampd2.S (adenosine monophosphate deaminase 2 S homeolog): implicated via orthology, IEA based on AMPD2 (Hsa)

Identifier: DOID:0110814
Synonyms: autosomal recessive spastic paraplegia 63; spastic paraplegia 63; SPG63
Parent terms: is a autosomal recessive disease; is a hereditary spastic paraplegia
